Regulator: mmu-miR-467h (microRNA 467h)
Species: Mus musculus
Database: RegNetwork

Targets (96):
Agps Arhgap24 Arhgap6 Atp1b1 Bcar3 Bcl11a Bicd2 Ca10 Caprin2 Cdh11 Chm Csmd3 Dazap2 Dclk1 Dcun1d3 Dimt1 Ebf3 Eif4h Elavl4 Eps8 Etf1 Fam78b Fgfr2 Foxc1 Foxj3
Frmd4a Gabpa Gpr158 Gria3 Gsk3b Hif1an Hmga2 Katnbl1 Kbtbd2 Kcna1 Kcnh5 Larp4 Lats2 Lmx1a Map3k10 Mblac2 Mdga1 Mpc1 Mtmr4 Mtpn Myrf Nabp1 Nadk Nek9 Nfia
Nol7 Nr2f2 Nrf1 Paip2 Pappa Parp8 Pdk4 Pld5 Plppr5 Plxnc1 Pp2d1 Ppp4r1 Prdm1 Prdm6 Pten Ptpn12 Rab11a Rab3b Rlim Rnf38 Sbno1 Sema3a Set Skida1 Slc30a10
Snrk Snx5 Soat1 Sp3 Spen Ssr1 St8sia1 Szrd1 Tbl1xr1 Tent4b Tmod2 Tnrc6b Ube2z Ube3a Ubqln2 Usp42 Zbtb41 Zfhx3 Zfp518b Zfp521 Zfp704
